Disease: celiac disease
Species: Homo sapiens
Database: Alliance of Genome Resources disease annotations
Description: An autoimmune disease of gastrointestinal tract that is caused by a reaction located in small intestine to gliadin, a prolamin (gluten protein) found in wheat, and similar proteins found in the crops of the tribe Triticeae. The disease is associated with HLA-DQ gene. It has symptom abdominal pain, has symptom constipation, has symptom diarrhea, has symptom nausea and vomiting, and has symptom loss of appetite.
Identifier: DOID:10608
Synonyms: celiac sprue; coeliac disease; Gluten Enteropathies; Gluten Enteropathy; Gluten-Sensitive Enteropathies; gluten-sensitive enteropathy
Parent terms: is a autoimmune disease of gastrointestinal tract; is a Malabsorption Syndromes
Evidence codes: IAGP association of genotype and phenotype; IDA direct assay; IEP expression pattern; IMP mutant phenotype

Associated genes (14):
- CD14 (CD14 molecule): implicated, IAGP PMID:18728522
- CTLA4 (cytotoxic T-lymphocyte associated protein 4): implicated, IAGP PMID:10189842; IAGP PMID:19020530
- F2 (coagulation factor II, thrombin): implicated, IDA PMID:23556408
- HLA-DQA1 (major histocompatibility complex, class II, DQ alpha 1): implicated, IAGP PMID:17919990; IAGP PMID:16567828; IAGP; 4 more
- HLA-DQB1 (major histocompatibility complex, class II, DQ beta 1): implicated, IAGP PMID:18509540; IMP PMID:19494267; IAGP PMID:11713456; 6 more
- HLA-DRB1 (major histocompatibility complex, class II, DR beta 1): implicated, IAGP PMID:12404952
- ICOS (inducible T cell costimulator): implicated, IAGP PMID:19020530
- IFNG (interferon gamma): marker, IEP PMID:26440733
- IL10 (interleukin 10): marker, IEP PMID:27545437
- IL21 (interleukin 21): marker, IEP PMID:22077623
- IL23R (interleukin 23 receptor): implicated, IAGP PMID:19175939; IAGP PMID:18368064
- IL6 (interleukin 6): implicated, IAGP PMID:18692934
- PON1 (paraoxonase 1): marker, IEP PMID:17664137
- PON3 (paraoxonase 3): marker, IEP PMID:17664137
